# PMC4437475-mmc1.pdf-4-GCM1 GCM1

Organism: Homo sapiens
Source: Enrichr library Rummagene transcription factors
Set type: gene sets mined from supplementary tables of open-access papers
Resource: https://rummagene.com/

Genes (15):
- ALOX5AP (arachidonate 5-lipoxygenase activating protein)
- CACYBP (calcyclin binding protein)
- CDK11A (cyclin dependent kinase 11A)
- CDK11B (cyclin dependent kinase 11B)
- CDK5R2 (cyclin dependent kinase 5 regulatory subunit 2)
- DRD3 (dopamine receptor D3)
- ELAVL2 (ELAV like RNA binding protein 2)
- FADS2 (fatty acid desaturase 2)
- FOXS1 (forkhead box S1)
- GNAQ (G protein subunit alpha q)
- HRK (harakiri, BCL2 interacting protein)
- INPP5D (inositol polyphosphate-5-phosphatase D)
- ISLR2 (immunoglobulin superfamily containing leucine rich repeat 2)
- LSM11 (LSM11, U7 small nuclear RNA associated)
- PPDPF (pancreatic progenitor cell differentiation and proliferation factor)

Study: PMC4437475
